Organism: Homo sapiens
Source: DIANA-TarBase v9

Targets supported by HITS-CLIP (35):
- KIF5C (kinesin family member 5C)
- LRP1 (LDL receptor related protein 1)
- CEBPA (CCAAT enhancer binding protein alpha)
- MLLT10 (MLLT10 histone lysine methyltransferase DOT1L cofactor)
- PEA15 (proliferation and apoptosis adaptor protein 15)
- GPR137B (G protein-coupled receptor 137B)
- SCAF8 (SR-related CTD associated factor 8)
- ACVR1 (activin A receptor type 1)
- GRIN2B (glutamate ionotropic receptor NMDA type subunit 2B)
- HECTD4 (HECT domain E3 ubiquitin protein ligase 4)
- MAP4K4 (mitogen-activated protein kinase kinase kinase kinase 4)
- RPL19 (ribosomal protein L19)
- SMG7 (SMG7 nonsense mediated mRNA decay factor)
- DCHS1 (dachsous cadherin-related 1)
- GATAD2B (GATA zinc finger domain containing 2B)
- CASD1 (CAS1 domain sialic acid O acetyltransferase 1)
- EPHA7 (EPH receptor A7)
- RAP2B (RAP2B, member of RAS oncogene family)
- NRXN1 (neurexin 1)
- ATIC (5-aminoimidazole-4-carboxamide ribonucleotide formyltransferase/IMP cyclohydrolase)
- CHST11 (carbohydrate sulfotransferase 11)
- CASTOR2 (cytosolic arginine sensor for mTORC1 subunit 2)
- TIMP2 (TIMP metallopeptidase inhibitor 2)
- DCX (doublecortin)
- RHOBTB2 (Rho related BTB domain containing 2)
- FBXW11 (F-box and WD repeat domain containing 11)
- IGF1R (insulin like growth factor 1 receptor)
- TBR1 (T-box brain transcription factor 1)
- LTBP1 (latent transforming growth factor beta binding protein 1)
- CCND2 (cyclin D2)
- NYNRIN (NYN domain and retroviral integrase containing)
- WBP11 (WW domain binding protein 11)
- KIAA1549 (KIAA1549)
- GPR12 (G protein-coupled receptor 12)
- TUBB4A (tubulin beta 4A class IVa)

microRNA: hsa-miR-128-2-5p
